Organism: Homo sapiens
Source: miEAA, NPInter mature

microRNAs (31):
- hsa-miR-496
- hsa-miR-345-5p
- hsa-miR-581
- hsa-miR-526b-3p
- hsa-miR-33a-3p
- hsa-miR-138-1-3p
- hsa-miR-506-3p
- hsa-miR-1279
- hsa-miR-548l
- hsa-miR-556-3p
- hsa-miR-2116-3p
- hsa-miR-126-3p
- hsa-miR-2053
- hsa-miR-4256
- hsa-miR-224-3p
- hsa-miR-508-3p
- hsa-miR-744-3p
- hsa-miR-617
- hsa-miR-1267
- hsa-miR-593-3p
- hsa-miR-409-3p
- hsa-miR-142-3p
- hsa-miR-624-3p
- hsa-miR-146a-3p
- hsa-miR-216b-5p
- hsa-miR-1197
- hsa-miR-586
- hsa-miR-367-3p
- hsa-miR-539-5p
- hsa-miR-889-3p
- hsa-miR-3164

microRNA set: ITM2A
